# decreased protein localization to nucleus during nitrogen starvation

Organism: Schizosaccharomyces pombe
Source: PomBase single-locus phenotype annotations

A cell phenotype in which the localization of a protein to the nucleus is decreased when the cell is subject to nitrogen starvation.

Genes whose perturbation gives this phenotype (7):
- gtr1 (Gtr1/RagA G protein Gtr1): gtr1delta (deletion, microscopy) PMID:26689777; gtr1delta (deletion, reporter gene assay) PMID:27227887
- gtr2 (RagC/D GTPase Gtr2): gtr2delta (deletion, microscopy) PMID:26689777; gtr2delta (deletion, reporter gene assay) PMID:27227887
- lam2 (guanyl-nucleotide exchange factor Lam2): lam2delta (deletion, microscopy) PMID:26689777; lam2delta (deletion, reporter gene assay) PMID:27227887
- npr2 (Npr2/3 complex subunit Npr2): npr2delta (deletion, reporter gene assay) PMID:27227887; npr2::kanMX4 (disruption, Null, microscopy) PMID:26689777; npr2::ura4+ (disruption, Null, microscopy) PMID:26689777
- npr3 (Npr2/3 complex subunit Npr3): npr3delta (deletion, microscopy) PMID:26689777; npr3delta (deletion, reporter gene assay) PMID:27227887
- ppe1 (serine/threonine protein phosphatase PP6 catalytic subunit Ppe1): ppe1delta (deletion, microscopy) PMID:26152587
- ssp2 (AMP-activated serine/threonine-protein kinase catalytic subunit Ssp2): ssp2delta (deletion, microscopy) PMID:22375066

Identifier: FYPO:0004457
Synonyms: decreased protein localisation to nucleus during nitrogen starvation; decreased protein localization to nucleus during nitrogen depletion; decreased protein localization to nucleus during nitrogen deprivation; reduced protein localization to nucleus during nitrogen starvation
Parent terms: is a decreased protein localization to nucleus
